Relations of Homo sapiens MTF1 in MSigDB transcription factor motif sets, through Pathway Commons

MTF1 controls expression of ABTB2; ACTN4; ADAMTS9; ADAMTSL2; ADGRL1; ANAPC1; ANKMY2; ANP32A; AQP4; AQP4-AS1; ARMCX3; ARTN; ARVCF; ATF2; BCL9; BEX1; BMT2; BZW2; C2CD2L; C6orf136; CABP7; CACNA1F; CADM1; CADPS; CALCR.
MTF1 controls expression of CAVIN1; CBLN1; CCDC177; CCNJL; CDAN1; CDC25A; CDCP1; CDIN1; CDK6; CELF4; CEP41; CERT1; CHPF; CHRD; CHRM1; CIZ1; CLASRP; CLCN2; CLIP3; CNBP; CNGB1; CNNM1; CNNM2; CNPY3; CNTFR.
MTF1 controls expression of COL12A1; CREB1; CRTAC1; CTNND1; CYP26A1; DAB2IP; DCAF1; DGKG; DLL1; DNAI1; DNM1; DOCK11; DTX1; DUSP7; EEF2K; EFNA5; EGR1; EHD2; EIF4G2; EIF5A; ELK3; EMILIN3; EP300; FAM120C; FAM219A.
MTF1 controls expression of FAM222B; FBXL20; FEZF2; FGF14; FGFR1OP2; FLT4; FMNL1; FOXA2; FOXO4; FST; GABRA4; GAREM1; GDPD3; GLI1; GNAI2; GPC4; GPC6; GPM6B; GRIN3A; GSC; H1-0; H2AZ2; HCN4; HDAC3; HDAC7.
MTF1 controls expression of HELZ2; HES7; HMBOX1; HMG20B; HMGA1; HOXC4; HOXC6; HR; HTR7; IFFO1; INTS13; INTS9; JADE2; JPH3; JUN; JUP; KANSL1L; KCNJ10; KCNN2; KCTD12; KHSRP; KIF3A; KLF15; LAMTOR1; LCK.
MTF1 controls expression of LHX4; LHX6; LIG1; MAGED2; MARCKS; MECOM; MECP2; MEPCE; MGLL; MLLT10; MLLT6; MNT; MRC2; MRPL45; MT1E; MT2A [PMID 17363595, 32661532]; MT4; MTF2; MTMR4; MTSS1; MYH13; MYLK; NDUFA11; NDUFAB1; NFAT5.
MTF1 controls expression of NFIL3; NKX2-1; NNAT; NPPC; NRF1; NUAK1; NXPH3; OLFM2; P3H4; PAQR4; PAQR6; PAX8; PCDH1; PCDH10; PCDH7; PDE7A; PDZD4; PHKA1; PHLPP1; PICALM; PIP4K2A; PLEC; POLH; POLK; POLR2H.
MTF1 controls expression of PORCN; POU2F1; PPM1J; PPME1; PPP1R16A; PPP2R2B; PPP2R5D; PPP3CA; PPP4R4; PRKAG1; PTCHD4; PTGES3; PTPRG; PURA; RAP1GDS1; RAPGEFL1; RASAL2; RBBP7; RELA; RELL2; REPIN1; RGS6; RHOT1; RIN1; RNF19B.
MTF1 controls expression of RPAP1; RPS6KA3; SALL1; SAP130; SCLT1; SCRT2; SEMA3A; SEMA6C; SENP1; SFRP1; SLC30A2; SLC6A14; SLC9A7; SLITRK2; SMARCA2; SOBP; SPARCL1; SPATA32; SRSF8; ST8SIA2; STAC2; SYT12; THAP7; TIAL1; TMEM105.
MTF1 controls expression of TMEM187; TMEM229B; TMEM50B; TMTC2; TNKS2; TNMD; TNXB; TOB1; U2AF2; UBAC1; VEGFA; VSNL1; VWCE; WAS; WDR53; WDTC1; XPO5; XPO7; YPEL5; ZBTB7A; ZCWPW1; ZFP91; ZNF362; ZNF385A; ZNF48.
MTF1 controls expression of ZSWIM8; ZSWIM9.
MTF1 has its expression controlled by AR; ATF4; CEBPB; E4F1; ELK1; FOXO4; GABPA; GABPB1; GABPB2; MAZ; NKX2-1; PAX4; PDX1; POU3F2; RFX1; RUNX2; SP1; STAT1.